GO term: 3-oxoacyl-[acyl-carrier-protein] synthase activity
Species: Caenorhabditis elegans
Database: Gene Ontology annotations
Description: Catalysis of the reaction: acyl-[acyl-carrier protein] + malonyl-[acyl-carrier protein] = 3-oxoacyl-[acyl-carrier protein] + CO2 + [acyl-carrier protein].
Identifier: GO:0004315
Synonyms: 3-oxoacyl-[acyl-carrier protein] synthase activity; 3-oxoacyl-ACP synthase activity; ketoacyl-ACP synthase activity
Parent terms: is a acyltransferase activity, transferring groups other than amino-acyl groups
Aspect: molecular function
Evidence codes: IBA biological aspect of ancestor; IEA electronic annotation

Genes annotated directly (3):
- pks-1 (Fatty acid synthase): enables, IEA
- F10G8.9 (beta-ketoacyl-): enables, IEA; IBA
- fasn-1 (Fatty acid synthase): enables, IEA
